Organism: Drosophila melanogaster
Source: Gene Ontology annotations
Aspect: molecular function
Evidence codes: IBA biological aspect of ancestor; IDA direct assay; IEA electronic annotation

Genes annotated directly (4):
- Haspin (haspin): enables, IEA
- Cdk1: enables, IBA
- tefu (telomere fusion): enables, IDA (has input His2Av) PMID:24352200
- Cdc7: enables, IDA (has input FB:FBgn0001199) PMID:25451925

Further genes annotated to more specific terms (4):
grp, ball, aurA, JIL-1

GO term: histone kinase activity
Catalysis of the transfer of a phosphate group to a histone.
Identifier: GO:0035173
Parent terms: is a protein kinase activity; is a histone modifying activity
Child terms with annotated genes: histone H2A kinase activity (1); histone H3 kinase activity (4)
